# X-linked intellectual disability

Organism: Homo sapiens
Source: GenCC gene-disease validity submissions

Genes (3):
- ARHGEF6 (Rac/Cdc42 guanine nucleotide exchange factor 6): limited (x-linked, Ambry Genetics)
- HCFC1 (host cell factor C1): definitive (x-linked, ClinGen) PMID:23000143 PMID:24011988; definitive (x-linked, Illumina) PMID:23000143 PMID:24011988
- SMARCA1 (SNF2 related chromatin remodeling ATPase 1): limited (x-linked, ClinGen) PMID:14609955 PMID:22516202

Shown not to apply (3):
- MAGT1 (magnesium transporter 1): disputed evidence (x-linked, ClinGen) PMID:18455129 PMID:31036665
- ZNF674 (zinc finger protein 674): disputed evidence (x-linked, ClinGen) PMID:16385466
- ZNF81 (zinc finger protein 81): disputed evidence (x-linked, ClinGen) PMID:15121780; disputed evidence (x-linked, PanelApp Australia) PMID:15121780

Identifier: MONDO:0100284
